Organism: Homo sapiens
Source: Human Protein Atlas

Genes (165):
TBC1D2B, FMO1, CD302, ENSG00000260371, FBLN1, AOC3, PDE1A, DPYSL2, PDGFRB, C6, XPNPEP2, FKBP5, SH3D19, CD81, ABCA6, NID1, TMEM119, C14orf180, PFKFB1, C1GALT1C1, BOC, PRXL2A, KLHDC1, RANBP3L, SERPINF1,
PSAP, TRARG1, TGFBR2, LPAR1, CXCL12, PDGFRA, TBCK, TWIST2, ADM, PLIN2, PLIN1, RCN1, C1R, PTGFR, SRPX2, TNS2, CDO1, ABCA8, MGST1, CYBRD1, HTRA1, COPS8, SLC44A1, PTGER2, IL1R1,
SASH1, PCOLCE, ENSG00000257411, ENSG00000264668, GPAM, LIPA, HSPB6, FMO2, C2CD2, ADIPOQ, ASAP3, PLPP1, S1PR3, FABP4, DPT, GPNMB, ETFBKMT, PRCP, DCUN1D3, TGFBR3, ACACB, GLUL, NFIA, COL6A3, OMD,
SFT2D3, SERPING1, OSR2, GALNT15, FXYD1, FKBP7, SCARB2, ADD3, C1QTNF1, FADS1, C1S, GPD1, LAMB1, CRTAP, PCDHGB5, SNED1, CYB5A, PIK3R1, C7, SRPX, ENSG00000267952, ACSL1, NPHP3-ACAD11, PLBD2, AOX1,
PLIN4, AQP7, SCARA5, GPX3, TMT1A, TIMM22, MFAP4, ENSG00000288636, PRG4, HEXB, ADAM33, CH25H, AGTR1, TRIM35, ADH1B, SNAI2, GGT5, CHRDL1, ABCA9, DDR2, SCD, TMEM50B, PCDHGA5, CTSK, ANGPTL1,
FADS2, PDK4, ANPEP, ENSG00000248751, H6PD, ST6GALNAC6, CIDEC, DNAJC28, POLN, NPR1, HEBP1, AC007325.1, PDGFD, PROK1, FMO3, GBE1, FHL5, TIMP4, C1QTNF7, MMP2, RPS6KA2, FAM20A, PID1, LAMC1, SMIM3,
HIF3A, STON1, LAMA2, APOD, SAMHD1, PCYOX1, ZCCHC24, MME, OLFML3, LOC128125817, SESTD1, KLF15, PCDHGB3, TPP1, HSD11B1

Gene class: Cell line expression cluster 44: Connective tissue cells - ECM organization
